Set: Borjeson-Forssman-Lehmann syndrome ORPHA:127
Species: Homo sapiens
Database: Enrichr library Orphanet Augmented 2021
Set type: genes associated with a disease
Resource: http://www.orphadata.org/

Genes (101):
ABCE1, ARHGAP11A, ASPM, ATAD5, BRCA2, BRIP1, C18orf54, CAND1, CASP8AP2, CBX5, CCDC138, CDC7, CENPE, CENPF, CENPI, CHEK1, CHML, CIP2A, CKAP2, CTDSPL2, DNA2, ECT2, ERCC6L, FANCB, FANCM,
FBXO5, FIGNL1, FUBP1, G2E3, GINS1, GMPS, GSTCD, HAUS6, HDAC2, HELLS, HNRNPR, HNRNPU, INTS2, KIF11, KIF14, KIF15, KIF18A, KIF20B, KNL1, KNTC1, LIN9, LRRC40, MAD2L1, MATR3, MCM8,
MSH2, MSH6, MTBP, NAA15, NCBP1, NDC1, NUDT21, NUP107, NUP155, PAICS, PARPBP, PHF6, PLK4, PMS1, POLA1, PPAT, PRKDC, PRPF40A, RAD54B, RFC1, RFC3, RIF1, SASS6, SET, SGO2,
SKP2, SMARCA5, SMARCAD1, SMC2, SMC3, SMC4, SOCS4, STIL, SUPT16H, SUV39H2, TFAM, TMPO, TNPO1, TTK, U2SURP, USP1, WDHD1, WDR3, WRN, XPO1, XRCC5, ZGRF1, ZNF280C, ZNF286A, ZNF678,
ZWILCH
